microRNA set: inflammatory response to wounding (GO:0090594)
Species: Homo sapiens
Database: miEAA, GO Annotations indirect mature

microRNAs (10):
- hsa-miR-335-5p
- hsa-miR-4633-5p
- hsa-miR-6514-3p
- hsa-miR-4539
- hsa-miR-744-3p
- hsa-miR-4680-5p
- hsa-miR-214-5p
- hsa-miR-6811-3p
- hsa-miR-532-5p
- hsa-miR-618
